Organism: Homo sapiens
Source: Gene Ontology annotations
Aspect: biological process
Evidence codes: IDA direct assay

Genes annotated directly (1):
- VSIR (V-set immunoregulatory receptor): involved in, IDA PMID:20666777

GO term: positive regulation of collagen catabolic process
Any process that activates or increases the frequency, rate or extent of collagen catabolism. Collagen catabolism is the proteolytic chemical reactions and pathways resulting in the breakdown of collagen in the extracellular matrix.
Identifier: GO:0120158
Synonyms: positive regulation of collagen breakdown; positive regulation of collagen catabolism; positive regulation of collagen degradation; up regulation of collagen catabolic process; up-regulation of collagen catabolic process; upregulation of collagen catabolic process
Parent terms: is a positive regulation of catabolic process; is a regulation of collagen catabolic process; is a positive regulation of collagen metabolic process
Regulates: positively regulates collagen catabolic process
